LINC01139
Homo sapiens, Enrichr library lncHUB lncRNA Co-Expression

Set type: genes whose expression correlates most with the named gene across public RNA-seq samples
Resource: https://amp.pharm.mssm.edu/lnchub/

Genes (100):
- ACAD11 (acyl-CoA dehydrogenase family member 11)
- AGBL5 (AGBL carboxypeptidase 5)
- ALPK2 (alpha kinase 2)
- ANKRD33B (ankyrin repeat domain 33B)
- ANKRD6 (ankyrin repeat domain 6)
- ARHGEF28 (Rho guanine nucleotide exchange factor 28)
- ASPA (aspartoacylase)
- BBOX1 (gamma-butyrobetaine hydroxylase 1)
- BBS1 (Bardet-Biedl syndrome 1)
- BCAM (basal cell adhesion molecule (Lutheran blood group))
- BKGD (beta-keto-L-gulonate decarboxylase)
- BLOC1S5 (biogenesis of lysosomal organelles complex 1 subunit 5)
- BNIP3 (BCL2 interacting protein 3)
- C5orf15 (chromosome 5 open reading frame 15)
- CCDC146 (coiled-coil domain containing 146)
- CCDC198 (coiled-coil domain containing 198)
- CCDC8 (coiled-coil domain containing 8 subunit of 3M complex)
- CCDC89 (coiled-coil domain containing 89)
- CDH6 (cadherin 6)
- CDK18 (cyclin dependent kinase 18)
- CFAP68 (cilia and flagella associated protein 68)
- CLTRN (collectrin, amino acid transport regulator)
- CNDP2 (carnosine dipeptidase 2)
- COL23A1 (collagen type XXIII alpha 1 chain)
- CRYZ (crystallin zeta)
- CUBN (cubilin)
- DAB2 (DAB adaptor protein 2)
- DARS1 (aspartyl-tRNA synthetase 1)
- DOK5 (docking protein 5)
- DOK7 (docking protein 7)
- EMX2 (empty spiracles homeobox 2)
- ENPEP (glutamyl aminopeptidase)
- ENPP3 (ectonucleotide pyrophosphatase/phosphodiesterase 3)
- EPB41L4A (erythrocyte membrane protein band 4.1 like 4A)
- FBXL5 (F-box and leucine rich repeat protein 5)
- FBXO16 (F-box protein 16)
- FBXO17 (F-box protein 17)
- FIGNL2 (fidgetin like 2)
- FOLR1 (folate receptor alpha)
- GALNT14 (polypeptide N-acetylgalactosaminyltransferase 14)
- GLB1L (galactosidase beta 1 like)
- GLIS2 (GLIS family zinc finger 2)
- GPR39 (G protein-coupled receptor 39)
- HOXA4 (homeobox A4)
- HOXD3 (homeobox D3)
- HOXD4 (homeobox D4)
- HOXD8 (homeobox D8)
- IFT22 (intraflagellar transport 22)
- IFT70A (intraflagellar transport 70A)
- IFT70B (intraflagellar transport 70B)
- ITM2B (integral membrane protein 2B)
- KANSL1L (KAT8 regulatory NSL complex subunit 1 like)
- KCNK15 (potassium two pore domain channel subfamily K member 15)
- KIAA1191 (KIAA1191)
- KLHL14 (kelch like family member 14)
- KRABD3 (KRAB domain containing 3)
- LEMD1 (LEM domain containing 1)
- LTC4S (leukotriene C4 synthase)
- LYPD1 (LY6/PLAUR domain containing 1)
- MEIS1 (Meis homeobox 1)
- MYOCOS (myocilin opposite strand)
- NPHP3-ACAD11 (NPHP3-ACAD11 readthrough (NMD candidate))
- NPR1 (natriuretic peptide receptor 1)
- NXNL2 (nucleoredoxin like 2)
- ORC4 (origin recognition complex subunit 4)
- PABPC4L (poly(A) binding protein cytoplasmic 4 like)
- PAX2 (paired box 2)
- PBX2 (PBX homeobox 2)
- PDE6B (phosphodiesterase 6B)
- PDZK1 (PDZ domain containing 1)
- PLIN2 (perilipin 2)
- PNOC (prepronociceptin)
- PNRC1 (proline rich nuclear receptor coactivator 1)
- PREPL (prolyl endopeptidase like)
- PTH2R (parathyroid hormone 2 receptor)
- RCBTB2 (RCC1 and BTB domain containing protein 2)
- RNF5 (ring finger protein 5)
- SEC14L6 (SEC14 like lipid binding 6)
- SEMA5B (semaphorin 5B)
- SLC16A12 (solute carrier family 16 member 12)
- SLC16A4 (solute carrier family 16 member 4)
- SLC22A2 (solute carrier family 22 member 2)
- SLC28A1 (solute carrier family 28 member 1)
- SLC3A1 (solute carrier family 3 member 1)
- SLC47A1 (solute carrier family 47 member 1)
- SLC6A13 (solute carrier family 6 member 13)
- SLCO4C1 (solute carrier organic anion transporter family member 4C1)
- SOX12 (SRY-box transcription factor 12)
- TCN2 (transcobalamin 2)
- TLR3 (toll like receptor 3)
- TMEM139 (transmembrane protein 139)
- TMEM37 (transmembrane protein 37)
- TRABD2B (TraB domain containing 2B)
- TTC28 (tetratricopeptide repeat domain 28)
- UGT2A3 (UDP glucuronosyltransferase family 2 member A3)
- VCAM1 (vascular cell adhesion molecule 1)
- VPS37D (VPS37D subunit of ESCRT-I)
- WT1 (WT1 transcription factor)
- ZNF395 (zinc finger protein 395)
- ZNF503 (zinc finger protein 503)
